microRNA set: mammary gland morphogenesis
Species: Homo sapiens
Database: miEAA, miRPathDB GO Biological process mature

microRNAs (9):
- hsa-miR-130a-3p
- hsa-miR-148b-3p
- hsa-miR-200a-3p
- hsa-miR-205-5p
- hsa-miR-22-3p
- hsa-miR-3195
- hsa-miR-34a-5p
- hsa-miR-34b-5p
- hsa-miR-378a-3p
